Organism: Homo sapiens
Source: GenCC gene-disease validity submissions

Genes (4):
- TRIM71 (tripartite motif containing 71): supportive (autosomal recessive, Orphanet) PMID:29983323
- AMOT (angiomotin): supportive (autosomal recessive, Orphanet) PMID:40892511
- MPDZ (multiple PDZ domain crumbs cell polarity complex component): supportive (autosomal recessive, Orphanet) PMID:23240096
- WDR81 (WD repeat domain 81): supportive (autosomal recessive, Orphanet) PMID:28556411

Disease: congenital communicating hydrocephalus
Identifier: MONDO:0017116
